TCF3 (transcription factor 3)
Homo sapiens, ChEA3, Enrichr query co-occurrence library

Content: the 300 genes that most often appear with the factor in gene lists submitted for enrichment analysis

Co-occurring genes (297):
NCOA3, SMARCA4, MYC, PXDN, NCOR2, LRIG1, TCF7L2, PKN1, JUN, BHLHE40, AURKB, EP300, EGR1, HHAT, CTNNB1, DDR2, SMAD3, CREBBP, STAT3, FOXP1, HOOK2, CCND1, PTBP1, DNMT3A, TRAF3,
HMGA1, FASN, TOP2A, SREBF1, POLR1B, DOT1L, SOX4, EZH2, FOS, BCL11A, TRIM28, STAT1, NOTCH1, RARA, SRCAP, FGFR1, MCM7, JUND, DNMT1, TP53, BRCA1, SRRM2, KDM5B, MYH10, RUNX1,
EFNA2, VIM, MYBL2, ANKRD11, CSNK1E, KDM6B, PTEN, CTDSP2, CELSR1, ITM2C, ACTB, TCF12, NFIC, RRM2, ID3, H2AX, JUP, FANCA, MYB, ARID1A, E2F1, SRC, TBL1XR1, MYH9, PARP1,
KLF4, CDKN1A, TUBB2A, EPRS1, CCND2, FSCN1, JUNB, RNASE12, DNPEP, SP1, POLR1G, MCM6, MCM3, CHD3, MYO9B, MKI67, TRIO, GNAS, KDM4B, STMN1, ZFP36L1, NFIB, CDC20, ARID1B, MARCKSL1,
MTA1, PDPK1, LMNA, RXRA, AXL, FOXO3, CDK6, GNPDA1, GSE1, ZBTB7A, LMNB1, PTP4A3, ETS1, HDAC1, CHEK2, TPM1, TMPO, LMNB2, PRNP, PTMA, CUX1, PLEC, AKT1, MCM4, FOXO1,
CTCF, STK11, CDK4, FOXM1, FLNA, MCM5, CDK1, ACTN1, MKNK2, CCNB1, CHD4, MDM2, ABR, KHSRP, CD44, PRKCSH, PLK1, MEF2D, POLD1, MRPS12, CEBPB, FLNB, ABL1, SMARCC1, ILF3,
MAZ, DDIT4, HNRNPU, VEGFA, HDGF, EEF2, SLC7A5, IGF1R, ATP1A1, UBTF, NFIA, UHRF1, PRKCA, YY1, BCL6, RELA, PKM, SMAD4, COL1A1, HMGB2, BIRC5, HIF1A, CREB1, SMARCC2, DPYSL2,
NAP1L1, ARID3A, E2F2, CHD2, DBN1, NR3C1, HSP90AB1, PBX1, HMGB1, HDAC2, TTYH3, CSNK1G2, ID2, BCL2, PIK3R1, CCNA2, SOX9, APP, RCC2, MIDN, NPM1, LASP1, RERE, FN1, DDOST,
MAPK1, ATP1B1, ILF2, SET, ADNP, FYN, CDT1, NR5A1, AHDC1, MLF2, MAX, KLF13, TNRC6B, GATD3, AHNAK, AGRN, TNRC18, PLXNB2, FADS1, HSP90AA1, CENPF, NFE2L2, PRC1, SERPINH1, GSK3B,
CHAF1A, MAP4K4, TSPAN4, THBS1, DUSP6, ZFP36L2, HOOK1, YBX1, KPNA2, JARID2, CBX5, NFKB1, HNRNPD, FOSL2, PITRM1, PTPRS, MRTFA, NASP, MED13L, ACLY, VARS1, CIC, PRMT1, ZFHX3, MRPS7,
COL18A1, HSPB1, GAPDH, MARCKS, PCNA, KMT2C, NUAK1, DAZAP1, MAPK3, CHEK1, PDLIM7, TFRC, ZMYND8, SSBP3, WEE1, LEF1, XBP1P1, LONP1, CIRBP, LDLR, KLF6, BTG2, NFIX, MBD3, TPM4,
DYRK1A, CDCA7, ARHGEF2, PLPPR3, ACOD1, JADE2, SMAD2, BCL2L1, FGFR3, SREBF2, AURKA, NSD2, TUBA1B, ENO1, WNK1, KMT2A, GTF2I, DUSP12, KDM1A, HSPA8, TXNIP, NCAPD2
